segmentation
Homo sapiens, Harmonizome dataset GO Biological Process Annotations 2015

The regionalization process that divides an organism or part of an organism into a series of semi-repetitive parts, or segments, often arranged along a longitudinal axis. (Gene Ontology, GO_0035282)

Link: http://amigo.geneontology.org/amigo/term/GO:0035282
Set type: biological process

Genes (44):
ABI1, ACD, ATM, BMPR1A, CRB2, DLL3, EGR2, EP300, FOXB1, FOXC1, FOXC2, FOXF1, HES7, HOXA2, KAT2A, LEF1, LFNG, MAFB, MIB1, MSGN1, MYF5, MYF6, NCKAP1, NKX3-1, PALB2,
PAX1, PCDH8, PLXNA2, POFUT1, PRKDC, PSEN1, PSEN2, RIPPLY2, ROR2, SEMA3C, SMAD3, TBX18, TBXT, TCAP, TCF15, TP53, WNT5A, XRCC2, ZEB2
